GO term: histone H3K4 acetyltransferase activity
Species: Candida dubliniensis CD36
Database: Gene Ontology annotations
Description: Catalysis of the reaction: acetyl-CoA + histone H3 L-lysine (position 4) = CoA + histone H3 N6-acetyl-L-lysine (position 4).
Identifier: GO:0044016
Synonyms: histone acetylase activity (H3-K4 specific); histone acetyltransferase activity (H3-K4 specific); histone H3-K4 acetyltransferase activity; histone lysine N-acetyltransferase activity (H3-K4 specific)
Parent terms: is a histone H3 acetyltransferase activity
Aspect: molecular function
Evidence codes: IEA electronic annotation

Genes annotated directly (1):
- ESA1 (NuA4 histone acetyltransferase complex catalytic subunit): enables, IEA
